GO term: acyl-CoA 6-desaturase activity
Species: Homo sapiens
Database: Gene Ontology annotations
Description: Catalysis of the introduction of a cis double bond at carbon 6 of acyl-CoAs, introducing a new double bond between a pre-existing double bond and the carboxyl-end of the fatty acid. Specific reactions include: (9Z,12Z)-octadecadienoyl-CoA + 2 Fe(II)-[cytochrome b5] + 2 H+ + O2 = (6Z,9Z,12Z)-octadecatrienoyl-CoA + 2 Fe(III)-[cytochrome b5] + 2 H2O; and (9Z,12Z,15Z)-octadecatrienoyl-CoA + 2 Fe(II)-[cytochrome b5] + O2 + 2 H+ = (6Z,9Z,12Z,15Z)-octadecatetraenoyl-CoA + 2 Fe(III)-[cytochrome b5] + 2 H2O.
Identifier: GO:0016213
Synonyms: linoleoyl CoA desaturase activity; linoleoyl-CoA desaturase activity; linoleoyl-coenzyme A desaturase activity
Parent terms: is a acyl-CoA desaturase activity
Aspect: molecular function
Evidence codes: IDA direct assay; IEA electronic annotation; TAS traceable author statement

Genes annotated directly (2):
- FADS1 (fatty acid desaturase 1): enables, IDA PMID:10601301
- FADS2 (fatty acid desaturase 2): enables, TAS; IEA
